gastric emptying
Bos taurus, Gene Ontology annotations

The process in which the liquid and liquid-suspended solid contents of the stomach exit through the pylorus into the duodenum.

Identifier: GO:0035483
Parent terms: is a gastric motility
Aspect: biological process
Evidence codes: IEA electronic annotation

Genes annotated directly (1):
- NPPC (natriuretic peptide C): involved in, IEA
